# interleukin-1, type I receptor binding

Organism: Rattus norvegicus
Source: Gene Ontology annotations
Aspect: molecular function
Evidence codes: IPI physical interaction; ISO sequence orthology; TAS traceable author statement

Binding to a Type I interleukin-1 receptor.

Genes annotated directly (2):
- Tollip (toll interacting protein): enables, IPI with Il1r1 PMID:19198660
- Il1rn (interleukin 1 receptor antagonist): enables, TAS PMID:1828896; ISO

Identifier: GO:0005150
Parent terms: is a interleukin-1 receptor binding
